Gene list: BIOCARTA_RAB_PATHWAY
Species: Homo sapiens
Database: MSigDB 2026.2.Hs, BioCarta pathways
Description: Rab GTPases Mark Targets In The Endocytotic Machinery. The eukaryotic cell contains compartments with distinct functions bounded by lipid bilayer membranes. The movement of membrane vesicles between these compartments allows proteins in the secretory pathway to move outward from the endoplasmic reticulum (ER) to the Golgi, trans Golgi network (TGN), secretory vesicles, and the plasma membrane and to be secreted into the extracellular environment. The trafficking of membrane vesicles is also essential for endocytosis and the movement of material from the extracellular environment into the early endosome (EE), late endosome (LE) and lysosome. The movement of vesicles and their contents between these compartments and their secretion are essential for a host of cellular functions, including the release of neurotransmitters and hormones. The movement of membrane vesicles between all of these compartments is regulated by members of the Rab family of GTPases, part of the ras superfamily of genes, regulated through binding of GTP and hydrolysis of bound GTP to GDP. At least eleven yeast genes in this family have been identified as Ypts, yeast transport proteins, and over sixty mammalian Rab genes have been identified in this highly conserved gene family. The products of the Rab genes regulate specific steps in vesicle transport. Rab1 is involved in the movement of membranes from the ER through the Golgi. Rab3 regulates secretory vesicle release and Rab27 is also involved in regulated release of secreted proteins. Rab5, 7 and 9 contribute to endocytosis while Rab4 and Rab11 mediate recycling from the endosome back to the plasma membrane. Rab11 is involved in both endocytosis and exocytosis. As with other Ras family GTPases, the activity of Rabs is regulated by guanine-nucleotide exchange factors (GEFs) and GAPs (GTPase activating proteins). Downstream effectors must also interact with Rabs to transmit their signals regulating each step of the membrane trafficking pathways including vesicle formation, movement of vesicles between compartments, vesicle docking, fusion and membrane remodeling. Downstream effectors of the Rabs include Rabphilin-3 (vesicle movement effector for Rab3), Rabphilin-11 (vesicle formation effector for Rab11), and EEA1 (vesicle fusion and membrane remodeling). If Rabs are involved in more than one role and other components of Rab signaling also interact with more than one Rab this will further increase the complexity of the system. Elucidating the interaction of Rabs and regulation of vesicle trafficking by other signaling pathways will be a key area of research in the future.

Members (13):
ACTA1, RAB6C, RAB7A, RAB5A, RAB6A, RAB2A, RAB11A, RAB27A, RAB4A, RAB9A, RAB8A, RAB1A, RAB3A
